Organism: Macaca mulatta
Source: Gene Ontology annotations
Aspect: cellular component
Evidence codes: IBA biological aspect of ancestor; IEA electronic annotation

Genes annotated directly (7):
- AKAP5 (A-kinase anchoring protein 5): located in, IEA
- AP3M1 (adaptor related protein complex 3 subunit mu 1): is active in, IEA
- RAB11A (RAB11A, member RAS oncogene family): is active in, IBA; IEA
- SNX27 (sorting nexin 27): is active in, IEA
- STX1B (syntaxin 1B): is active in, IBA
- VPS26B (VPS26, retromer complex component B): is active in, IEA
- ZDHHC2 (zinc finger DHHC-type palmitoyltransferase 2): is active in, IEA | located in, IEA

Further genes annotated to more specific terms (1):
RAB11FIP3

GO term: postsynaptic recycling endosome
A recycling endosome of the postsynapse. In postsynaptic terminals with dendritic spines, it is typically located at the base of a dendritic spine. It is involved in recycling of neurotransmitter receptors to the postsynaptic membrane. In some cases at least, this recycling is activated by postsynaptic signaling and so can play a role in long term potentiation.
Identifier: GO:0098837
Synonyms: postsynaptic recycling outpost
Parent terms: is a recycling endosome; is a postsynaptic endosome
Child terms with annotated genes: postsynaptic recycling endosome membrane (1)
